cellular amino acid metabolic process
Homo sapiens, Harmonizome dataset GO Biological Process Annotations 2015

The chemical reactions and pathways involving amino acids, carboxylic acids containing one or more amino groups, as carried out by individual cells. (Gene Ontology, GO_0006520)

Link: http://amigo.geneontology.org/amigo/term/GO:0006520
Set type: biological process

Genes (304):
OAT, OCLN, AIMP1, GCDH, DPEP1, SQOR, ALDH7A1, PSPH, PPA2, EIF2B4, MRI1, GARS1, GPT2, SHMT2, GAD1, NIT2, PAH, BHMT2, EARS2, PYCR1, DBT, PRODH, NAGS, DHFR, ACAT1,
GATC, ASRGL1, MTR, BCKDHB, CKB, TAT, ASNS, GLYAT, CKMT2, QRSL1, DDAH1, MAT1A, THNSL1, SLC25A10, DDO, GCH1, TARS2, IARS1, HDC, FARS2, GOT1, HAAO, DNMT3B, STAT5A, DDC,
ENOPH1, FN3K, NOS2, MARS1, EPRS1, GNMT, BCKDK, PLOD1, FOLH1, UPB1, WARS2, GOT2, GAMT, BHMT, FARSB, MARS2, SLC6A8, AGXT2, QDPR, ALDH18A1, MCCC1, DCT, KMO, ASPA, GSTZ1,
SLC19A1, GOT1L1, SLC25A15, FOLR1, GLUL, DALRD3, HOGA1, ALDH6A1, CTPS2, GLUD2, NOXRED1, GPT, EIF2B1, GCLC, HGD, SLC7A6, BPHL, TPH1, CARS1, PADI3, KYNU, MCCC2, AHCY, AARS2, AARS1,
TDO2, KYAT1, SLC25A32, SHMT1, PSAT1, SLC7A2, PARS2, GCLM, DLD, GFPT1, IARS2, SRR, EEF1E1, BCAT2, SDS, HPDL, DPYS, AASS, OTC, AMDHD1, MMUT, GFPT2, FAH, MTHFD1L, IVD,
HSD17B10, SLC46A1, PADI6, SLC3A1, HAL, ERO1A, AIMP2, CNDP2, CAD, MTHFR, ADSS1, SUOX, MTHFD2, PYCR2, LARS1, PEPD, ALDH4A1, GHR, ARG1, PCBD1, YARS2, DMGDH, NFS1, GMPS, HIBADH,
FARSA, CSAD, GART, DARS1, ERO1B, PADI1, THNSL2, AADAT, ADI1, NOX4, PADI2, ARG2, DARS2, ATIC, CACNA1A, DPYD, LARS2, GGT5, SLC7A4, GATM, UROC1, EGLN2, CLN3, ENOSF1, MTHFD2L,
AGMAT, SLC7A7, RARS2, VARS2, QARS, KYAT3, STAT5B, SDSL, P4HA2, CARS2, HMGCL, WARS1, GLUD1, ALDH1L1, HPD, ART4, PTS, PCYOX1, MSRA, SIRT4, APIP, SLC25A21, PRODH2, PHGDH, IDO1,
FDXACB1, SARS1, ABAT, CARNS1, DAO, FPGS, GCSH, ALDH1L2, ASPG, HIBCH, MTRR, GLS, EGLN3, SCLY, SPR, GCAT, PPA1, ATG7, ACMSD, HARS2, SLC6A14, NARS2, HTT, CDO1, ACADSB,
AGXT, NOS3, PIPOX, NOS1, DHFR2, HNF4A, MTHFD1, BCKDHA, FTCD, SLC1A3, LGSN, YARS1, HARS1, OGDH, GLDC, PADI4, PFAS, EIF2B2, TARS1, TARS3, GGH, MECP2, ETHE1, SLC7A8, AUH,
TPH2, GLS2, AMT, SLC7A5, CPS1, PCYOX1L, PPAT, IDO2, CKM, BCAT1, AFMID, SEPHS2, AZIN2, GAD2, GGT1, ASS1, PYCR3, ATP7A, ASL, CTPS1, TST, MTAP, GATB, DLST, VARS1,
TYR, SLC6A6, SMS, ACAD8, NARS1, ATF4, PLPBP, CTH, DTD2, DNMT3A, ASNSD1, BAAT, CTNS, ALDH5A1, DTD1, ADSS2, TH, TYMS, PRDX4, EGLN1, DDAH2, ODC1, SARS2, P4HA1, ACY1,
P4HB, KARS1, RARS1, GSS
